Organism: Homo sapiens
Source: Alliance of Genome Resources disease annotations
Evidence codes: IAGP association of genotype and phenotype; IEA electronic annotation

Associated genes (2):
- ABCG5 (ATP binding cassette subfamily G member 5): implicated, IAGP PMID:11452359 | implicated via orthology, IEA based on Abcg5 (Rno)
- ABCG8 (ATP binding cassette subfamily G member 8): implicated, IAGP PMID:11099417; IAGP PMID:11452359 | implicated via orthology, IEA based on Abcg8 (Mmu)

Disease: sitosterolemia
An intestinal disease with autosomal recessive inheritance characterized by unrestricted intestinal absorption of both cholesterol and plant-derived cholesterol-like molecules resulting in xanthomas, arthralgia, premature atherosclerosis, and hemolytic anemia with stomatocytosis and macrothrombocytopenia.
Identifier: DOID:0090019
Synonyms: phytosterolemia; plant sterol storage disease; pseudohomozygous familial hypercholesterolemia; STSL
Parent terms: is a autosomal recessive disease; is a intestinal disease; is a Hypercholesterolemia
Child terms with annotated genes: sitosterolemia 2 (1); sitosterolemia 1 (1)
